Organism: Homo sapiens
Source: Enrichr library Rummagene signatures
Set type: gene sets mined from supplementary tables of open-access papers
Resource: https://rummagene.com/

Labelled up (1095):
LETM1, NPC2, QDPR, PLIN3, PREB, ACO2, NUTF2, FKBP1A, DECR1, PSD3, NDUFA10, FAF2, MACROD1, TARS2, CPS1, DHRS7, GRHPR, MRPL12, MRPL14, LMAN2L, IDH2, CUTA, CHCHD6, TOR2A, SPECC1,
VDAC3, TOR1AIP2, EMC1, MT-CYB, ACOT2, ATPAF2, HARS1, STIM1, FLNC, ERGIC2, TUBA1A, PLGRKT, CNOT12, TSFM, AKT1, SLC30A9, COX7A2P2, SLC9A7, MRPL24, MAP4, FLOT2, LRPAP1, MRPL45, GGH, COLGALT1,
GLMP, TBC1D10A, GPD2, FKBP9, SEC61B, UQCR10, GOSR2, DBN1, SLC27A1, FUCA1, TOMM70, ABCC4, PRR14L, THBS1, SCO1, PGM3, ERAP1, CMTM7, SYNJ2BP, UQCRB, PITRM1, GLRX5, ALDH7A1, ESYT1, MRPL58,
ACY1, MAN2B2, PPIC, SEMA3A, SARS2, L3HYPDH, STX12, PIGT, LOXL3, AK3, SERPINH1, SDHC, LRRC15, MTRES1, UBXN4, TRAP1, CLN3, NDUFB3, HMOX2, ARSB, NAGLU, TFAM, SCAMP4, DDAH2, OSTM1,
BNIP3L, NDUFAF3, GBA1, HSD17B10, TUBB3, P3H1, NDUFB4, TAPBP, MTX3, NDUFS8, MRPL48, NDUFV2, HSPD1, GLA, FITM2, TMED7, COX7A2L, OTUB1, FHL2, LRPPRC, TMEM9B, ERGIC1, MIPEP, MRPL23, PDP1,
CISD1, TM7SF3, CNPY4, ARMC10, SLC25A1, DGKA, NOMO1, ADAM17, UTS2, DBNL, NDUFS3, HIBADH, ACAD10, EXOG, ABHD16A, MICOS13, PTPRA, ALDH1B1, GDAP1, PNKD, CAPN1, MANF, LRP1, BCKDHA, DKK3,
TMED7-TICAM2, SCAMP3, FDX1, AP1S1, STT3A, ACOT7, NDUFS2, CNTNAP1, TRMT10C, GCDH, LARS2, NDUFA13, PLOD1, MRPS27, TMEM132A, PCDHB8, MRPL50, UQCC2, ETHE1, FRMD5, ALDH18A1, DPYSL2, FAM162A, NDUFB5, VPS39,
QSOX1, AGPAT1, ACSL1, C1QBP, PRCP, TRPV2, NDUFS4, RAB6B, ATP6AP1, AK4, MYL9, BASP1, PEBP1, NEU1, CALU, BST1, MRPL49, CNP, SLC25A5, FAH, AFG3L2, NDUFS5, PLBD2, GGT7, FTH1,
IDH3B, HEBP1, ISCA2, TMBIM1, SERPINE1, EPDR1, PIP4P2, PMPCB, GFM1, DNASE1L1, HADH, RAB7A, PLXNB1, HACD3, SSBP1, MCAM, FLNB, ELMOD2, CDH13, NDUFA9, HYAL2, SLC30A5, FNTA, COPS5, PRKCSH,
FAHD1, MMAB, GNS, TMEM184C, DYNLRB1, GLB1, MRPL10, SCFD1, RRAS2, GAP43, CTSD, NNT, RABL3, VPS13C, DIABLO, TST, LAMP2, SEC22B, MRPL43, ABCC10, PMPCA, PTRH2, SNX17, LAMTOR1, LGALS3BP,
EIF4A2, UBE2L6, GUSB, DLAT, HACL2, FAHD2A, ASPH, LAMP1, NDUFB10, ALDH1A3, AK1, ABHD12, CTTN, AKR1A1, RAB2B, LSAMP, CREG1, LYPD1, TAMM41, ABCB5, SPG7, UQCRC2, CRIP2, NDUFC2, TGM2,
MRPL39, HSPA5, SLC35E1, PPM1G, MAVS, PRAF2, POFUT2, SLC38A12, SFXN3, MYOF, MIX23, PFKM, MECR, MRPL17, CNN2, MDH2, LAP3, HAGH, SLC25A20, CHCHD2, MMP14, ERLIN2, SPRYD4, GSS, HDHD5,
RRBP1, PGAP6, TMED4, MRPS9, SLC49A4, PAM16, ENDOD1, NLN, MRPS30, LAMTOR5, SGPL1, COX5B, ARL15, NOMO3, UQCRQ, MRPL37, VDAC2, DBT, PDIA3, APRT, SEC14L2, CD82, GPC1, IFI35, CUX1,
FKBP1C, CAMK2D, ISG15, TIMMDC1, EMC3, POGLUT1, EDIL3, HLA-DRB3, ITM2B, GALNS, TMED1, RPN2, MCCC1, HIBCH, TUBB2A, UQCC1, ACAA2, HSPE1, ATP5MJ, DTX3L, OSTC, ACAA1, DDOST, HLA-DMB, VPS18,
CTSZ, P4HA2, CYB5R1, WASHC4, MRPL11, PRUNE2, ATP6V0D1, LONP1, ATP6V1H, VAPB, MYADM, SLC25A13, TGFBI, FRMD8, SLC35F6, HEXB, VAT1, SEC11A, CLCN7, APH1A, FECH, FDXR, PCK2, BDH2, CPOX,
FUNDC1, IFIT3, ATP5PB, MARVELD1, PGAM5, MYH9, SFXN4, TRIOBP, CNTN1, PPP1R12C, SERPINB6, TENM4, EEA1, NEK9, RDH11, B3GAT3, PSME1, ABCB7, COQ3, PIGS, AKR1C2, ISOC2, TTC19, ATAD3C, NDUFB6,
PDLIM4, PCYOX1L, CLCN3, SPARC, VPS11, NAALAD2, COL4A2, EPHX1, ACP2, PRDX5, CKAP4, FKBP8, IMMT, CLCN6, ACADM, PTCD3, CAPZA2, MTCH2, SEMA3C, PSME2, CS, HEXA, ATP5PD, CTBS, MRPS5,
MPI, COQ9, MYL12A, STX8, PPT1, NMI, TMEM14B, CDC42EP1, SLC25A3, SDHB, TIMM13, ATP6V1E1, DCTN6, ATP6V1D, PAPPA, CD74, MIGA1, SLC17A5, HLA-DRB5, AGPAT5, SDF2, DNAJC19, ATP6V1A, HLA-DQA2, ATP5MGL,
ARL8A, OCIAD2, JUP, CHID1, ACSF3, SERPINB1, SLIRP, PBXIP1, PLA2G15, MRPL38, COL18A1, MRPL15, GRN, ABHD11, NFASC, LOXL2, HSP90B2P, MRPS31, PRDX3, MYL12B, CTSS, CORO1B, ANK2, SLMAP, PHPT1,
CRAT, KGD4, DHRS1, L1CAM, RMDN1, STX7, MIMS2, TIMP2, HTRA2, CBR1, PLEC, POLDIP2, HCCS, CUL2, MVP, TXNDC17, TXNRD2, PLSCR1, MT-ND5, ARVCF, AKR1C4, TMPPE, PLXNB3, NHLRC3, GALNT7,
SLC25A12, PCYOX1, CACNA2D1, CASP6, RMND1, SFXN1, DPP3, SYNGR1, TPP1, PGLS, BLVRB, PLEKHO2, SNX3, HADHB, CCDC51, MICOS10, IST1, ACTR1B, SUMF2, TMEM63B, OPA1, CLN5, CAPNS1, LAMTOR3, LYPLA2,
CPQ, TMEM63A, ARL6IP5, MDK, FAM234A, TSPAN31, RPN1, INPPL1, TIMM29, EXD2, MRPL55, SUCLA2, LMCD1, ASAH1, NTM, PLOD3, GM2A, MGST3, TXNIP, MANBA, ARSA, MPV17, CPT2, NPC1L1, ATP5F1B,
ABRACL, UQCRFS1, PARS2, APOOL, FAS, GOLGA3, TMEM43, SPCS2, PTRH1, CALHM5, ISCU, CC2D1A, ACP5, NUCB1, IDH3A, CYC1, ITGA2, PCDHB13, MCCC2, SH3BP4, NME6, LPCAT3, ANO10, EEF1A2, TNS3,
SLC12A4, HSD17B12, STAT2, CLPB, MRPL13, HLA-DQA1, SLC26A6, PPP1R7, P4HB, RHOQ, SDHA, CYP20A1, MYDGF, PLP1, ACAD11, NINJ1, RARS2, SCCPDH, CDIPT, PCCA, CHCHD4, CPD, SLC26A2, TRHDE, ANXA4,
PSEN1, MRPS16, MPST, PTPRS, PLXNB2, AGTRAP, LAMTOR4, SIGMAR1, DPM1, PARP4, ALDH9A1, GOLGB1, EMSY, DLST, STARD3, SLC27A4, PSMB8, ERO1A, RCN1, RHOT1, PLD1, GRPEL1, DNAJC3, NNMT, ANPEP,
PPIF, NEXN, NAGA, PARP9, ABCB4, PGD, ACAD9, MBOAT7, MESD, LTA4H, COL13A1, ACOT13, TMEM14C, SDC4, CTSL, SARM1, IL1RAP, LMAN1, KTN1, COMT, COX15, PTGES2, MT-CO2, F11R, ABHD14B,
TLR3, HLA-DQB1, MID1, RNF167, ERGIC3, REEP6, PTPRJ, ME2, HSDL2, ACADSB, B2M, ATP5MG, PARK7, LPCAT2, SLC25A22, ACSF2, TOR1B, IKBIP, AK2, AKR1C3, NCSTN, NIPSNAP3B, PLXNA3, INPP5K, STK11IP,
B4GALT7, ABCB8, MAN1B1, GSN, CHCHD3, TAP1, ALDH4A1, UGGT1, DPP7, PON2, HK1, NDUFA8, ABHD10, HYOU1, LGALS1, SOD1, HERC4, COTL1, HSDL1, DCTN1, EPB41L1, HEPH, PC, LCLAT1, MRPL21,
PNPT1, CLPTM1L, TMEM126A, TMEM181, NDUFA7, STOML2, MRPL9, SLC25A4, MAN2B1, AGA, APMAP, NUDT19, CBR3, ATP13A1, PARP14, LRSAM1, PIGK, MRPL22, NCEH1, PRDX1, HBD, HMGCL, IFIT1B, HLA-DRA, PYGB,
PYGM, ATP5MF, SLC38A7, SLC25A11, CAPN5, ECI2, OCIAD1, NDUFC2-KCTD14, CANX, PTPMT1, CHCHD2P9, ATP6V1B2, APEH, MCU, BCAP31, MRPL3, PIP4P1, CYB5R3, SLC25A15, ACOT1, PTK7, CAPN2, GPX4, ATP2A2, SLC25A44,
MRPL35, CMTM3, FRMD8P1, BLMH, PXDN, MFF, S100A9, MRAS, PGPEP1, TMEM14DP, MRPS34, NAXE, MRPL4, MFN1, LMAN2, CNPY2, WARS1, SLC30A6, ENG, MRPL57, DPCD, SSR4, SLIT1, ACOT9, HGSNAT,
ETFA, NDUFA5, COX6C, BAX, GLIPR2, NUBPL, EMC2, ACADS, ETFB, SLC14A1, PDHA1, TOR4A, FTL, MRPS14, PDPR, TRPM4, HBA1, ANXA13, RHOT2, GCSH, MCAT, MRPS22, CENPF, CDK5, MOXD1,
CAT, CNN3, MELTF, IDS, NIPSNAP1, MICALL1, TAP2, PDCD6, CDS2, TNFAIP2, SGSH, ATP5PO, TKT, SLC75A1, LMNB2, SCO2, AHNAK2, LAMTOR2, SUCLG2, MRPS2, JAGN1, HM13, PPIB, NPC1, MARCKSL1,
SPR, TMED9, TMEM14EP, OSGEPL1, GOT2, TLN2, SCARB2, TSPO, DGUOK, XPNPEP3, PDIA4, IDH3G, MFSD1, BCS1L, P4HA1, AIFM1, IARS2, PI4K2A, ITGB3, SCPEP1, SPNS1, IVD, ACP6, PDCD4, CALR,
MT-ATP6, MOGS, TOMM40, RDH14, TMX1, MRPS18B, NT5E, SLC25A24, RTN4, HLA-DRB4, FUCA2, PHB1, MRRF, ERBB2, NIPSNAP3A, NAGK, PNPLA6, AGRN, CNPY3, RPS27L, PHB2, GFM2, SERPINE2, ATAD3B, MRPL1,
SLC67A1, MRPS15, DMAC2L, LETMD1, PTTG1IP, GUK1, PAM, MYH7, PRDX4, RNF13, NDUFB9, LYRM4, NFU1, TMEM179B, SDR39U1, SHISA4, AGK, MFSD12, VAMP5, NDUFV1, TMED10, PDHB, IDUA, STARD3NL, HSPB1,
IGF2BP2, ACAT1, NIT2, HBA2, AKR1C1, MICU1, GPX1, ARPC1B, ATP6V1C1, COX4I1, CD63, AGPAT3, UBA1, MTCH1, TMEM205, DUSP3, ATP5F1C, NFS1, PLD3, BCAT2, RETSAT, BLVRA, CTSC, RRAS, PHLDA3,
SLC25A10, SMPD1, TSG101, PIEZO1, CCDC90B, IMPDH2, ERP44, GAA, ITGA3, MRPS17, MICU2, SCRN2, EMD, FLRT3, SIAE, MRPS7, IFIT1, ATL3, SORBS2, COA3, SLC38A9, GPC6, SURF1, FAHD2B, H6PD,
STX18, SLC26A11, MRPL41, YIF1B, NDUFS1, MRC2, PTPN1, CDC42BPB, BCKDK, CTSB, ACADVL, MYO18A, TMTC3, PLOD2, LIPA, SFRP1, RETREG3, NTPCR, CD47, SPHK2, STAT1, MBLAC2, SEL1L, EIF2AK2, SUOX,
TMEM160, HBB, TRIM25, CRTAP, TMEM106B, PSAP, COX6B1, PIP5K1C, DNAJB11, INF2, UQCRC1, HLA-DQB2, MICAL3, NAT14, CMC1, TMED2, GADD45GIP1, MLEC, CSTB, NIPSNAP2, LDAH, HADHA, HSPA9, TCIRG1, ACAD8,
AK4P3, DNASE2, DNAJC11, MRPS18A, PDF, ATP6V1G1, LACTB, NDUFA12, LASP1, HSP90B1, MRPL19, MRPS35, PYCR2, GANAB, ALDH3B1, PPT2, PEPD, SEC31A, NGFR, AASS, UQCRFS1P1, TTYH3, VDAC1, PDIA6, RNASET2,
TMEM94, CD276, CTSF, TUFM, SH3BGRL3, STAT3, SOD2, ECSIT, MAN2A2, MT-ND4, PCNT, USE1, CTSA, TMX3, ZMPSTE24, HARS2, GFUS, MRPL44, ATP5MK, PPA2, HSPB8, SUCLG1, ARL4C, TMEM192, MRPL47,
DGLUCY, HSPG2, BOLA3, PYCR1, ECH1, OGDH, CTSV, COX7A2, ITGB8, SAMM50, HLA-DRB1, GOLGA5, PPOX, RAI14, DLD, G6PD, CYCS, CCDC47, MMP2, PLAT, ARL8B, PNPO, LIMA1, ECHS1, DAP3,
FKBP10, BST2, NOMO2, MRPS23, TIGAR, ADH5, AKAP12, LRRC40, ADA, LRP10, NT5DC3, GSTK1, ARL2, AMPD2, RNPEP, ATAD3A, ATP5F1A, MTX1, ABCB1, ERP29

Gene set: PMC9577959-ACEL-21-e13707-s003.xlsx-Up In CMA SEN Regardless Of NL-Unnamed 3
Study: PMC9577959
